Organism: Homo sapiens
Source: Harmonizome dataset GO Biological Process Annotations 2025
Set type: biological process
Association: gene-biological process associations from curated gene annotations
Measurement: association by literature curation

Genes (144):
- S100A9 (S100 calcium binding protein A9)
- ITPR3 (inositol 1,4,5-trisphosphate receptor type 3)
- ZNF395 (zinc finger protein 395)
- TIFA (TRAF interacting protein with forkhead associated domain)
- NINJ1 (ninjurin 1)
- HSD17B10 (hydroxysteroid 17-beta dehydrogenase 10)
- PCDHB16 (protocadherin beta 16)
- BCL11B (BCL11 transcription factor B)
- CBY1 (chibby 1, beta catenin antagonist)
- SOD2 (superoxide dismutase 2)
- NLRP1 (NLR family pyrin domain containing 1)
- ALDH9A1 (aldehyde dehydrogenase 9 family member A1)
- TRPM2 (transient receptor potential cation channel subfamily M member 2)
- SSBP1 (single stranded DNA binding protein 1)
- KIF25 (kinesin family member 25)
- FUS (FUS DNA/RNA binding protein)
- CARD8 (caspase recruitment domain family member 8)
- JMJD6 (jumonji domain containing 6, arginine demethylase and lysine hydroxylase)
- KCNC2 (potassium voltage-gated channel subfamily C member 2)
- SIGMAR1 (sigma receptor chaperone 1)
- ATL2 (atlastin GTPase 2)
- CBR4 (carbonyl reductase 4)
- SLC1A2 (solute carrier family 1 member 2)
- CARD11 (caspase recruitment domain family member 11)
- ZNF746 (zinc finger protein 746)
- TDO2 (tryptophan 2,3-dioxygenase)
- AQP2 (aquaporin 2)
- ALOX5AP (arachidonate 5-lipoxygenase activating protein)
- TMEM70 (transmembrane protein 70)
- MPP2 (MAGUK p55 scaffold protein 2)
- USP21 (ubiquitin specific peptidase 21)
- PKD2L1 (polycystin 2 like 1, transient receptor potential cation channel)
- TRPA1 (transient receptor potential cation channel subfamily A member 1)
- KCNT1 (potassium sodium-activated channel subfamily T member 1)
- TRPV1 (transient receptor potential cation channel subfamily V member 1)
- ATL3 (atlastin GTPase 3)
- APP (amyloid beta precursor protein)
- OSBPL2 (oxysterol binding protein like 2)
- GOLGA2 (golgin A2)
- ECT2 (epithelial cell transforming 2)
- ITPR1 (inositol 1,4,5-trisphosphate receptor type 1)
- CHMP2A (charged multivesicular body protein 2A)
- SYCP1 (synaptonemal complex protein 1)
- GSDMD (gasdermin D)
- ARC (activity regulated cytoskeleton associated protein)
- ZBTB1 (zinc finger and BTB domain containing 1)
- LOC112694756 (uncharaterized LOC112694756)
- IAPP (islet amyloid polypeptide)
- SAMHD1 (SAM and HD domain containing deoxynucleoside triphosphate triphosphohydrolase 1)
- GNMT (glycine N-methyltransferase)
- ITLN1 (intelectin 1)
- APPL2 (adaptor protein, phosphotyrosine interacting with PH domain and leucine zipper 2)
- SCARA5 (scavenger receptor class A member 5)
- NLRC4 (NLR family CARD domain containing 4)
- GBP5 (guanylate binding protein 5)
- OTOL1 (otolin 1)
- RIPK2 (receptor interacting serine/threonine kinase 2)
- ACACA (acetyl-CoA carboxylase alpha)
- MOSPD2 (motile sperm domain containing 2)
- ELAVL1 (ELAV like RNA binding protein 1)
- EHD3 (EH domain containing 3)
- ACOT13 (acyl-CoA thioesterase 13)
- PDCD6IP (programmed cell death 6 interacting protein)
- RYR3 (ryanodine receptor 3)
- POLK (DNA polymerase kappa)
- MICU1 (mitochondrial calcium uptake 1)
- EHD1 (EH domain containing 1)
- BCL10 (BCL10 immune signaling adaptor)
- G3BP2 (G3BP stress granule assembly factor 2)
- TRPM3 (transient receptor potential cation channel subfamily M member 3)
- RNF135 (ring finger protein 135)
- SPAST (spastin)
- TRPV5 (transient receptor potential cation channel subfamily V member 5)
- AQP10 (aquaporin 10)
- LETM1 (leucine zipper and EF-hand containing transmembrane protein 1)
- ALDH1A3 (aldehyde dehydrogenase 1 family member A3)
- SLC1A5 (solute carrier family 1 member 5)
- DNM1 (dynamin 1)
- NACC2 (NACC family member 2)
- ALS2 (alsin Rho guanine nucleotide exchange factor ALS2)
- BLM (BLM RecQ like helicase)
- MLKL (mixed lineage kinase domain like pseudokinase)
- RYR1 (ryanodine receptor 1)
- GRIA3 (glutamate ionotropic receptor AMPA type subunit 3)
- KCNJ12 (potassium inwardly rectifying channel subfamily J member 12)
- AQP11 (aquaporin 11)
- DDI2 (DDI proteasomal shuttling factor 2)
- TRPM4 (transient receptor potential cation channel subfamily M member 4)
- UPB1 (beta-ureidopropionase 1)
- ACACB (acetyl-CoA carboxylase beta)
- PXDN (peroxidasin)
- CALHM1 (calcium homeostasis modulator 1)
- TMEM120A (transmembrane protein 120A)
- MCOLN1 (mucolipin TRP cation channel 1)
- HLA-G (major histocompatibility complex, class I, G)
- CLYBL (citramalyl-CoA lyase)
- AKR1C1 (aldo-keto reductase family 1 member C1)
- TRIM72 (tripartite motif containing 72)
- COMP (cartilage oligomeric matrix protein)
- PYCARD (PYD and CARD domain containing)
- MAT1A (methionine adenosyltransferase 1A)
- ALDH1A2 (aldehyde dehydrogenase 1 family member A2)
- APIP (APAF1 interacting protein)
- HPRT1 (hypoxanthine phosphoribosyltransferase 1)
- RNF112 (ring finger protein 112)
- BASP1 (brain abundant membrane attached signal protein 1)
- B2M (beta-2-microglobulin)
- ADCY8 (adenylate cyclase 8)
- NLRP6 (NLR family pyrin domain containing 6)
- ALAD (aminolevulinate dehydratase)
- KCNN4 (potassium calcium-activated channel subfamily N member 4)
- SHMT2 (serine hydroxymethyltransferase 2)
- P2RX3 (purinergic receptor P2X 3)
- VSTM5 (V-set and transmembrane domain containing 5)
- NLRP3 (NLR family pyrin domain containing 3)
- SAMD1 (sterile alpha motif domain containing 1)
- DEFA5 (defensin alpha 5)
- EHD4 (EH domain containing 4)
- PRMT1 (protein arginine methyltransferase 1)
- PNPT1 (polyribonucleotide nucleotidyltransferase 1)
- PEG10 (paternally expressed 10)
- DELE1 (DAP3 binding cell death enhancer 1)
- CRYZ (crystallin zeta)
- SHMT1 (serine hydroxymethyltransferase 1)
- VSIG2 (V-set and immunoglobulin domain containing 2)
- KCNJ2 (potassium inwardly rectifying channel subfamily J member 2)
- IKZF4 (IKAROS family zinc finger 4)
- GLRA3 (glycine receptor alpha 3)
- P2RX7 (purinergic receptor P2X 7)
- BEND3 (BEN domain containing 3)
- GLS2 (glutaminase 2)
- PRMT8 (protein arginine methyltransferase 8)
- TK1 (thymidine kinase 1)
- STEAP4 (STEAP4 metalloreductase)
- AQP4 (aquaporin 4)
- TGM2 (transglutaminase 2)
- THG1L (tRNA-histidine guanylyltransferase 1 like)
- MAPT (microtubule associated protein tau)
- HCN1 (hyperpolarization activated cyclic nucleotide gated potassium channel 1)
- RBMX (RNA binding motif protein X-linked)
- TP53BP1 (tumor protein p53 binding protein 1)
- CARD9 (caspase recruitment domain family member 9)
- AQP5 (aquaporin 5)
- PRKD2 (protein kinase D2)

Gene set: protein homooligomerization
The process of creating protein oligomers, compounds composed of a small number, usually between three and ten, of identical component monomers. Oligomers may be formed by the polymerization of a number of monomers or the depolymerization of a large protein polymer. (Gene Ontology, GO_0051260)
Link: http://amigo.geneontology.org/amigo/term/GO:0051260
